Organism: Rattus norvegicus
Source: Rat Genome Database disease ontology annotations
Evidence codes: ISO sequence orthology

Genes annotated directly (1):
- Srebf2 (sterol regulatory element binding transcription factor 2): ISO from ClinVar

Disease: Methicillin-Resistant Staphylococcus Aureus Infection
These are infections caused by a strain of Staphylococcus aureus that is non-susceptible to the action of the antibiotic methicillin. The mechanism of resistance usually involves modification of penicillin binding proteins
Identifier: DOID:9007315
Synonyms: infection by MRSA; Infection, MRSA; methicillin-resistant staphylococcus aureus infectious disease; MRSA bacteremia; MRSA bacteremias; MRSA infection
Parent terms: is a Staphylococcal Infections
